# nuclear import (GO:0051170)

Organism: Caenorhabditis elegans
Source: WormEnrichr library Coexpression Predicted GO Biological Process 2018
Set type: genes predicted for the term from their co-expression with genes already linked to it

Genes (113):
- act-2 (Actin-2)
- ani-1 (Anillin-like protein 1)
- aptf-3 (Transcription factor AP-2 C-terminal domain-containing protein)
- ari-1.4 (Ariadne domain-containing protein;RBR-type E3 ubiquitin transferase)
- bath-42 (BTB and MATH domain-containing protein 42)
- bub-3 (Mitotic checkpoint protein bub-3)
- capg-2 (CAP-G condensin subunit)
- cdc-25.1 (M-phase inducer phosphatase cdc-25.1)
- cdk-1 (Cyclin-dependent kinase 1)
- cpb-3 (Cytoplasmic polyadenylation element-binding protein 3)
- crml-1 (CARMIL pleckstrin homology domain-containing protein)
- ctf-4 (WDHD1/CFT4 second beta-propeller domain-containing protein)
- cyb-1 (G2/mitotic-specific cyclin-B1)
- cyk-4 (Rac GTPase-activating protein 1)
- daf-18 (Phosphatidylinositol 3,4,5-trisphosphate 3-phosphatase and dual-specificity protein phosphatase daf-18)
- ddx-17 (RNA helicase)
- drp-1 (Dynamin-1-like protein drp-1)
- drsh-1 (Ribonuclease 3)
- dscc-1 (Sister chromatid cohesion protein DCC1)
- dsh-2 (DiSHevelled related)
- efl-1 (E2F/DP family winged-helix DNA-binding domain-containing protein)
- ergo-1 (Piwi domain-containing protein;Piwi-like protein ergo-1)
- F52B5.2 (Protein kinase domain-containing protein)
- fzy-1 (WD repeat-containing protein fzy-1)
- gld-3 (Defective in germ line development protein 3)
- glp-1 (glp-1/Notch intracellular domain)
- gon-4 (GON-4-like protein)
- gpd-1 (Glyceraldehyde-3-phosphate dehydrogenase 1)
- hat-1 (Histone acetyltransferase type B catalytic subunit)
- hcf-1 (Host cell factor homolog hcf-1)
- hcp-1 (HoloCentric chromosome binding Protein)
- him-17 (High Incidence of Males (increased X chromosome loss))
- hira-1 (Protein HIRA;Protein HIRA-like C-terminal domain-containing protein)
- hsr-9 (Protein hsr-9)
- icp-1 (Inner centromere protein ARK-binding domain-containing protein)
- ifet-1 (Translational repressor ifet-1)
- imb-2 (Importin N-terminal domain-containing protein)
- imb-3 (Importin N-terminal domain-containing protein)
- isw-1 (Chromatin-remodeling complex ATPase chain isw-1)
- lag-1 (Suppressor of hairless protein homolog)
- lex-1 (Tat-binding homolog 7)
- lin-53 (putative histone-binding protein lin-53)
- lin-54 (CRC domain-containing protein;Protein lin-54)
- lin-65 (ML domain-containing protein;RING-type domain-containing protein;uncharacterized protein)
- lmn-1 (Lamin-1)
- mcm-10 (Protein MCM10 homolog)
- mcm-4 (DNA replication licensing factor mcm-4)
- mcm-7 (DNA replication licensing factor MCM7)
- meg-1 (Protein meg-1)
- meg-2 (Protein meg-2)
- meg-4 (J domain-containing protein)
- mei-1 (Meiotic spindle formation protein mei-1)
- mes-4 (Histone-lysine N-methyltransferase mes-4)
- mex-5 (Zinc finger protein mex-5)
- mlh-1 (DNA mismatch repair protein S5 domain-containing protein)
- mre-11 (Double-strand break repair protein mre-11)
- mrg-1 (Mortality factor related protein 1)
- msh-2 (DNA mismatch repair proteins mutS family domain-containing protein)
- mus-101 (BRCT domain-containing protein)
- nasp-2 (Tetratricopeptide SHNi-TPR domain-containing protein)
- npp-10 (Nuclear pore complex protein Nup98)
- npp-11 (Nsp1_C domain-containing protein)
- npp-15 (Nuclear pore complex protein 15)
- npp-19 (Nucleoporin NUP35)
- npp-21 (TPR_MLP1_2 domain-containing protein)
- npp-3 (Nuclear Pore complex Protein)
- npp-5 (Nuclear pore complex protein 5)
- npp-6 (NUP160 middle TPR domain-containing protein)
- npp-8 (Nucleoporin Nup133/Nup155-like C-terminal domain-containing protein;Nucleoporin Nup133/Nup155-like N-terminal domain-containing protein;Nucleoporin_N domain-containing protein)
- orc-1 (Origin recognition complex subunit 1)
- pash-1 (DRBM domain-containing protein)
- patr-1 (Protein PAT1 homolog 1)
- pcn-1 (Proliferating cell nuclear antigen)
- pig-1 (Maternal embryonic leucine zipper kinase)
- plk-1 (Serine/threonine-protein kinase plk-1)
- pold-1 (DNA polymerase delta catalytic subunit)
- pole-1 (DNA polymerase epsilon catalytic subunit)
- prmt-9 (PRotein arginine MethylTransferase)
- prp-19 (Pre-mRNA-processing factor 19)
- rad-51 (DNA repair protein RAD51 homolog)
- rae-1 (mRNA export factor rae-1)
- rcor-1 (REST corepressor rcor-1)
- rga-3 (Rho-GAP domain-containing protein)
- rict-1 (RICTOR_N domain-containing protein;Rapamycin-insensitive companion of mTOR domain-containing protein)
- rnr-1 (Ribonucleoside-diphosphate reductase large subunit)
- scc-1 (Sister chromatid cohesion protein 1)
- skp-1 (mammalian SKIP (Ski interacting protein) homolog)
- spt-16 (FACT complex subunit spt-16)
- sun-1 (Sun domain-containing protein 1)
- sup-17 (Disintegrin and metalloproteinase domain-containing protein 10 homolog)
- swsn-2.2 (SWI/SNF chromatin-remodeling accessory subunit 2)
- T19H12.2 (Acidic leucine-rich nuclear phosphoprotein 32-related protein 2)
- tba-1 (Tubulin alpha chain)
- tba-2 (Tubulin alpha-2 chain)
- tbc-2 (PH domain-containing protein)
- tbp-1 (TATA-box-binding protein)
- tdpt-1 (5'-tyrosyl-DNA phosphodiesterase)
- tim-1 (Protein timeless homolog)
- tlk-1 (Protein kinase domain-containing protein;Serine/threonine-protein kinase tousled-like 1)
- top-2 (DNA topoisomerase 2 top-2)
- ubq-1 (Ubiquitin-related)
- ubr-5 (E3 ubiquitin-protein ligase UBR5)
- ulp-1 (Sentrin-specific protease)
- ulp-2 (Ubiquitin-like protease 2;Ubiquitin-like protease family profile domain-containing protein)
- usip-1 (U6 snRNA-specific terminal uridylyltransferase)
- wapl-1 (WAPL domain-containing protein;Wings apart-like protein homolog 1)
- wdr-5.1 (WD repeat-containing protein wdr-5.1)
- wee-1.3 (Membrane-associated tyrosine- and threonine-specific cdc2-inhibitory kinase wee-1.3)
- zen-4 (Kinesin-like protein)
- zipt-2.4 (Zinc transporter ZIP3)
- ZK524.4 (SNF-related serine/threonine-protein kinase)
- zwl-1 (Protein zwilch homolog)
- zyg-12 (Zygote defective protein 12)
